Organism: Homo sapiens
Source: Harmonizome dataset TISSUES Text-mining Tissue Protein Expression Evidence Scores
Set type: tissue
Association: protein-tissue associations from automated text-mining of biomedical literature
Measurement: association by text-mining

Genes (117):
GAST, CTSE, ODC1, SPHAR, GALNT15, WDR72, NKX6-3, HDC, VIPR2, UBD, PCDH19, FGF10, MCM3, SST, EARS2, GSTA3, GSTA4, GSTA2, GSTA1, NEUROG3, FGF22, PGC, ARFRP1, SGSM3, TFF2,
ATP4A, KRT31, RBP1, NAGK, CCKBR, PCNA, GHRL, TEC, LGALS2, RGS8, GGA3, NMU, REG3G, ATP12A, MPO, PLA2G6, SHH, PCDH10, CHGA, CHRDL2, TREH, PID1, NRG2, PTGES, CCK,
LCMT2, CLDN18, GRP, ZSCAN1, FGF20, GSTM2, CLDN6, AURKB, SELENOW, CES2, CARTPT, CLIC1, PLA2G1B, FUT2, MUC5B, FHIT, LGALS7B, GATA6, MZF1, HINT1, FGF7, GATA4, TES, DCLK1, PTOV1,
SORD, CYP1A2, PLA2G2A, RGS5, FGFR2, IHH, MC4R, HMGB2, PLK2, DNAJC5, CDH3, NKX6-2, DRD1, FOS, CCKAR, PTF1A, PCDH11Y, HRH2, PCDH11X, UBR5, H3-7, ACVR2A, H3-3B, H3-3A, ME3,
PPA1, CYP1A1, SLC16A1, SAT1, PTGS2, CHIT1, CRHR1, CLDN11, NOG, CSN1S1, CD177, RGS2, CORT, ALB, DBI, CLPS, HMGA1

Set: glandular stomach
Stomach found in horses; includes cardiac, proper gastric and pyloric glandular zones. (BRENDA Tissue and Enzyme Source Ontology, BTO_0003791)
